Organism: Homo sapiens
Source: ChEA3 tissue library, muscle
Content: genes co-expressed with the factor in samples of this tissue

Co-expressed genes (300):
JUNB, IER2, ZFP36, CSRNP1, SF3A2, JUN, KLF2, PRKD2, CEBPD, BCL3, SSBP4, KLF4, ZNF385A, EGR1, FOS, H1-10, TMEM259, VWA1, ATN1, BTBD2, DUSP8, IER5L, ATF3, TCF7L1, RAB11B,
ZNF580, DUSP2, BBC3, MADCAM1, SORBS3, SOCS3, DNAJB1, ZNF444, PPP1R15A, PRRX2, HDAC7, NELFA, PHF13, MED16, C11orf96, C1QTNF12, TMEM200B, RARA, TNFRSF18, MED15, ATXN2L, SKI, HSPA1B, FNDC11, PHF1,
LRRC75B, CDC42EP4, SAMD4B, CDC42EP5, RELA, GRINA, HSPA1A, RALGDS, DMWD, TSC22D4, MIDN, MAP1S, DUSP1, IRF2BPL, CDKN1C, ERF, CIC, ZDHHC8, RELB, FBXL12, TLNRD1, GADD45B, NR4A1, CLSTN3, PCSK4,
SIX5, ZC3H3, SCAF1, FOXP4, ZFP36L2, RAB3IL1, BICRA, MRTFA, AKAP17A, KDM6B, PALM, CRTC1, FBRS, ABHD17A, NR2F6, NPW, LRCH4, PCGF2, PPP1R12C, NOTCH1, MAPK7, SIPA1, ACKR3, CBARP, MTA1,
C8orf82, EFS, CSNK1G2, INAFM1, PIK3R2, MROH6, TYMP, CAPN15, TMEM240, SPATC1L, RAVER1, ZNF775, PIP5K1C, VPS37D, REXO1, GNB2, EGLN2, FKBP8, ZNF581, ZFP36L1, FGD1, PNMA8B, WIZ, TCF3, ATP6V0C,
MEX3D, BCL9L, UBE2I, SELE, FGFR1, SYNGAP1, ZSCAN18, ZNF598, EVA1B, PGGHG, NOP53, SLC75A1, TBX2, GRIN3B, CCDC102A, KCNIP3, PIM1, SCARF2, ARID5A, BRD4, ZSWIM4, ZFPM1, SAMD1, SHC2, CNOT3,
GIT1, SEMA3B, PIGQ, ARAP1, R3HDM4, ITPKC, SOX15, SPPL2B, SSH3, CMTM3, SOX12, TAFA5, ZDHHC18, RNF44, RIPOR1, INTS15, LEMD2, AP2A2, SRC, FOXF1, MTCH1, CERS4, PTMS, LPAR2, OGFR,
WASF2, SCAMP4, CRTC2, CXCL2, NSMF, REM2, OXT, LZTS2, CLCN7, RFNG, GRAMD1A, UBALD1, RTL8C, SPPL3, KCND1, BCAR1, ZNF219, AGPAT2, FOSB, INPP5E, RAI1, CSNK1D, NDN, ICAM1, DLG4,
MGRN1, WFDC2, RBM42, HSD17B14, NKD2, JDP2, HIC1, MEN1, TMEFF1, TTYH3, MIER2, TRABD, FAAP20, NACAD, MED29, MINK1, C1orf159, NR4A2, PTOV1, NUMBL, GPSM1, DIO3, MOSPD3, ATG4B, CD81,
SYVN1, TPGS1, ZCCHC3, SF1, SLC26A11, STX5, PCED1A, EFNB1, CCDC85B, MAP3K11, TFE3, TCEA2, FCGRT, RALY, PPDPF, MVB12A, AXIN1, TMEM51, ROR2, DVL3, ZMIZ2, SEMA3F, LRP3, PCOLCE, CLIP3,
METRNL, NLGN2, TBX3, EPHB4, ARHGEF1, BCORL1, F10, DGCR2, SLC27A3, TRIM47, ZDHHC1, ENTREP3, PLD2, FZR1, RIN3, FZD10, STRN4, PITX1, ACAP3, SLC16A11, SP6, AC018755.16, BAHCC1, CTDSP1, COL6A2,
NFKBIE, KMT2B, SHISA5, TAF1C, NADK, NPDC1, PGLS, EML3, CREB3L1, GPR137, CIMAP1B, GLIS2, KLF11, LDOC1, SCAND1, RASSF1, IDUA, ABHD8, KLHL17, CXXC1, ZNF837, ZNF395, AGAP3, SLC35E2B, BSG

Transcription factor: JUND (JunD proto-oncogene, AP-1 transcription factor subunit)
